Organism: Homo sapiens
Source: Harmonizome dataset HMDB Metabolites of Enzymes
Set type: metabolite
Association: protein-metabolite associations by manual literature curation
Measurement: association by literature curation

Genes (108):
AGK AKAP13 ARAF ARHGAP29 ARHGAP45 ARHGEF2 ARHGEF28 AWAT1 AWAT2 BRAF CDC42BPA CDC42BPB CDC42BPG CDIPT CDS1 CDS2 CEL CHPT1 CIT DAGLA DAGLB DEF8 DGAT1 DGAT2 DGAT2L6
DGKA DGKB DGKD DGKE DGKG DGKH DGKI DGKK DGKQ GAL3ST1 GMIP KSR1 KSR2 LIPC LIPE LIPF LIPG LPL MOGAT1 MOGAT2 MOGAT3 MYO9B PCYT1A PGS1 PITPNM1
PLCB1 PLCB2 PLCB3 PLCB4 PLCD1 PLCD3 PLCD4 PLCE1 PLCG1 PLCG2 PLCH1 PLCH2 PLCZ1 PLEKHM1 PLEKHM3 PLPP1 PLPP2 PLPP3 PNLIP PNLIPRP1 PNLIPRP2 PNLIPRP3 PNPLA2 PNPLA3 PNPLA4
PRKCA PRKCB PRKCD PRKCE PRKCG PRKCH PRKCI PRKCQ PRKCZ PRKD1 PRKD2 PRKD3 RAF1 RAPGEF2 RASGRP1 RASGRP2 RASGRP4 RASSF1 ROCK1 ROCK2 SGMS1 SGMS2 SLC27A1 STAC3 TNS2
TRPC3 TRPC6 TRPC7 UNC13A UNC13B UNC13C VAV2 VAV3

Set: DG(14:1n5/0:0/18:3n6)
Link: http://www.hmdb.ca/metabolites/HMDB56143
